Organism: Homo sapiens
Source: ChEA3 tissue library, prostate
Content: genes co-expressed with the factor in samples of this tissue

Co-expressed genes (300):
OLA1P3, PDE6A, ABCA9, AL023806.1, WTIP, GADL1, ZNF670-ZNF695, KLRD1, ASPA, RP11-455G16.1, ERVW-1, CCDC30, SLC14A2, ZNF333, SHC4, SLFN12L, CYB5R4, TEX9, AKR1B15, ACOT11, SPATA6L, ALPK1, NIBAN3, KYNU, HELB,
C12orf76, TPH2, KIR3DX1, FGF13, ALG11, EFCAB6, B4GALNT2, C4BPB, POU5F2, CCDC122, PCDHA4, REL, ARL10, MAGI2, CAPS2, ITK, STK33, ZNF519, ODF2L, MYORG, ATXN3, ANKLE1, PLEKHA5, INO80C, TCAF2,
CCDC125, RP11-307A17.2, NXNL2, GALR1, CLN5, CFLAR, RP5-1000K24.2, NOPCHAP1, LINC02898, KLHL6, RP11-9J18.1, KCNV1, TMC2, RP11-10O17.1, MBD5, CYB5R5, RABGAP1L, PRDM5, KIAA2012, TOGARAM2, HLA-DQA1, ZC3H11D, ZNF445, RP11-308D16.2, RPAP2,
DPY19L2P2, INTU, APOL4, FAM241A, KCNE4, RP11-153M7.3, ZSCAN30, AC008072.1, ZNF200, NPAP1, IGFL4, CTD-2554C21.2, ABCA6, ZDHHC15, ZNF470, CDKL5, ZNF793, GLIPR1L2, AGO3, CHP2, EYS, ZNF562, TTC7B, GSG1, HLA-L,
FBXL2, MTRFR, SMAD2, HTN3, ZNF37BP, FRK, MTO1, WDPCP, MCF2L2, FSIP2, WHAMMP3, ADGRE2, SLC35E3, CRYBB2P1, HTN1, SLC1A6, CACNB4, TBCK, ZFP14, ZNF506, FAM221A, TMEM45A, RP11-484L7.2, ZNF26, POC1B,
TMEM212, PPP2R2B, PEAK1, GYG2P1, MIPOL1, ATP10B, PRDM7, GTF2IRD2, AC073333.1, ADAM32, PTCHD1, ADH4, HTRA4, EPPIN, AMN1, REV3L, ZNF660, NEDD4, ATP9B, ZNF347, KCNJ5, SPEF2, RPS6KA5, ZNF493, DDHD1,
NTRK3, ASB3, FAM228B, AP4S1, ACSM2A, DELEC1, SLC27A5, ACSM2B, MACROD2, MYLK3, ADCY2, EFHC1, LHFPL5, SHPRH, CHST12, TIGD1, SMG1P7, CTC-281F24.3, C8orf34, ARHGAP15, PXYLP1, TTC34, SZT2, ZNF471, RYR3,
DRC8, ZNF233, HYKK, PARP15, WHAMMP2, KIAA1328, ZNF439, RBMS3, SULT1B1, SSTR2, ZNF891, RGMA, LRCH3, AC009060.1, HOOK3, NOS1, C4orf36, CTCFL, ORC4, CNKSR3, FAM47E, RILPL2, CA5B, ZNF667, EPB41L4A,
C5AR2, KPNA5, ABRAXAS1, CACNG8, HSD17B2, TESPA1, TRMT9B, PPP5D1P, XKR4, FCRL5, XAF1, SFT2D2, SHANK1, SYTL4, ICA1L, KLHL33, KCNK6, CSMD3, GABPB2, AC079753.4, CCDC169, CTD-2311M21.2, CARD8, DYNAP, FAM227A,
SCART1, SLC9A4, HINFP, ZNF383, AL136097.1, DCDC1, SPN, PBX1, GPR82, SHROOM4, OPHN1, UNC80, CACNA1A, TCTN1, PIEZO2, ASTN2, BCAS3, UGGT2, SPATA31G1, TRIM73, CCDC171, BLOC1S6, TMEM182, RP11-646I6.3, STARD9,
CA5A, LRRC57, CEP43, SANBR, INTS6, BAZ2B, SLC7A14, ANKS4B, PLA2R1, ZNF483, MED9, AP3B2, ZNF431, RORA, TSPAN10, ZBTB8B, TSSC2, TBC1D8B, C2CD3, TMEM106A, GSTO2, TRAPPC3L, MDM4, CATSPER2, ACBD7,
KATNAL2, CCDC148, ZNF280D, PAPPA, CEP112, ADAMTSL3, ARID1B, NPIPB4, CSPG4P12, GNRHR2, GPALPP1, MACF1, GOLGA2P5, CC2D2A, CDH8, CARINH, BCO2, ZNF611, ARL17B, AOPEP, PREX2, CYP3A5, GPR155, RP11-124L9.2, N4BP2L2

Transcription factor: KLF8 (KLF transcription factor 8)
